TONGUE
Homo sapiens, Enrichr library TISSUES Curated 2025

Set type: genes or proteins expressed in a tissue or cell type
Resource: https://tissues.jensenlab.org/Search

Genes (471):
A4GALT, AASDHPPT, ABCA13, ABCB8, ABCD4, ABRAXAS2, ABTB3, ACAD11, ACAP2, ACSS1, ACSS2, ACTN1, ACTR2, ACTR6, ADAM15, ADCY4, ADGRF1, ADGRF4, AGPS, AK2, AKR1C2, AKR1C3, ALAD, ALDH3A1, ALG11,
ALOX15, ALS2CL, AMDHD2, AMPD1, ANKRD35, ANP32E, AP2S1, ARB2A, ARHGAP24, ARHGAP36, ARHGEF19, ARHGEF37, ARID5B, ARL11, ARMC8, ARRDC2, ASAP3, ASB15, ASB16, ASB18, ATAD3A, ATP13A4, ATP13A5, ATP2A1, B4GALNT3,
BAG3, BBS12, BCL10, BCL2L11, BEST3, BLOC1S3, BMAL2, BTN3A2, BUB1B, BUB3, CA13, CADPS2, CASP3, CCDC117, CCDC88B, CDC20B, CDC50B, CDH15, CDK6, CDYL, CEACAM6, CENPE, CENPP, CFAP73, CFH,
CHRNA1, CHRNG, CLCA2, CLEC4F, CNFN, CNOT8, CORO6, CORO7-PAM16, CPT1B, CREB3L2, CREG1, CRIPT, CRYBG2, CRYBG3, CSTA, CUX1, CXCL10, CXCL16, CYP4F3, DDIT4L, DENND6A, DIS3L, DLX2, DPH2, DPY19L4,
DSG3, DST, DTX3L, DYM, DYNAP, E4F1, EDAR, EIF2AK1, EMP1, EMP2, EOGT, EPHA4, EPHB1, EPS8, ERC2, ERVMER34-1, ESYT1, EXOC8, EXT1, FABP5, FADS2, FAM120B, FAM13A, FAM47E-STBD1, FBH1,
FES, FETUB, FGFBP1, FHIP1A, FOSL2, FOXP1, FOXP2, FPGT, FREM2, FZR1, GFM1, GINS4, GJB7, GLYR1, GNAL, GNAS, GNE, GNPTG, GORASP1, GORASP2, GPC1, GPR155, GRHL3, GSDMA, GSN,
GUCY1B1, H2AC19, H2AZ1, H2BC18, H2BC26, HADHB, HDAC2, HES2, HLCS, HNRNPK, HPS3, IL20RB, IP6K3, IQSEC2, IRF6, ITGBL1, ITPRID2, JPT2, JTB, KDM1B, KIAA0753, KIF16B, KIF20A, KIF4A, KIFBP,
KIFC3, KITLG, KLF4, KLHL30, KLHL34, KLHL40, KRT1, KRT13, KRT15, KRT17, KRT4, KRT76, KRT78, KRT84, LARP4, LCLAT1, LCN1, LIMS1, LMNTD1, LRRC8E, LRRN4CL, LSP1, LTK, LY6D, LYPD2,
LYRM1, LYSMD4, LZIC, MACC1, MALSU1, MAML3, MAP3K13, MAP3K8, MAVS, MBOAT1, MCU, MDH2, MDM2, MEIS2, MFAP5, MIA3, MIB2, MLPH, MMP14, MMS19, MOAP1, MPHOSPH9, MPZL2, MPZL3, MRE11,
MRPL58, MRPS27, MTF2, MTRF1L, MTX3, MYBPC1, MYL11, MYLK3, NAGPA, NCEH1, NDRG1, NDUFAF2, NECTIN2, NEDD1, NFE2L2, NIPAL1, NIPAL4, NKX2-8, NLRX1, NPEPPS, NR2C1, NUDT7, NUDT8, OIT3, OR10A4,
OR10A5, OR5P2, OR5P3, OR8B8, OR8D1, OR8D2, OS9, OSBPL9, OTUD4, P3H2, PALLD, PAXIP1, PCCA, PCSK5, PDE2A, PDE4C, PERM1, PERP, PGM2L1, PGRMC2, PID1, PIK3IP1, PINLYP, PITX2, PKP3,
PLA2G2A, PLA2G4B, PLA2G4C, PLA2G4E, PLAG1, PLEKHG6, PLS1, PNKD, PODN, POF1B, POLR3B, POLR3E, POMP, PPARGC1B, PPFIBP2, PPP2R3A, PPP2R5A, PPP3CC, PPY, PROM2, PRSS36, PSEN1, PSMD12, PTK7, PTPN12,
PYGM, QTRT2, RAB22A, RAB33B, RAB35, RABGGTA, RALGAPB, RAPGEFL1, RARG, RBL1, RBM43, RBP1, RETREG3, RHCG, RNASE10, RNF111, RNF4, RNF43, RNPS1, RPAP3, RPL27A, RPS16, RPS25, RPS27, RPS5,
RSRC1, S100A8, SACK1B, SACK1C, SACK1G, SANBR, SBNO2, SBSN, SCAMP2, SCGB1A1, SCIN, SCMH1, SDF4, SDHA, SEMA4A, SENP6, SERPINB1, SERPINB13, SF3B5, SFT2D2, SGMS2, SH2B1, SH2D3A, SHQ1, SIRT3,
SLC19A1, SLC22A3, SLC26A2, SLC27A3, SLC37A2, SLC39A11, SLC45A3, SLC4A11, SLC7A11, SLC7A8, SLPI, SLTM, SMIM19, SMYD4, SOD2, SOX7, SPG11, SPRED1, SPRR1B, SPRR2A, SPRR2B, SPRR2D, SPRR3, SPTSSA, SSU72,
ST6GALNAC3, STAT2, STAT6, STXBP3, STXBP4, SUCLA2, SUV39H1, SYCP2, SYNE2, TAF15, TAFA2, TAX1BP1, TAX1BP3, TCAIM, TECR, TFAM, TGFBR3, TGIF2, TGM3, THEM5, THNSL2, TICRR, TIGD6, TIMM8A, TJP3,
TMBIM1, TMEM131L, TMEM147, TMEM154, TMEM167B, TMEM268, TMEM87B, TMPRSS11A, TMPRSS11F, TMPRSS2, TMX3, TNFRSF10A, TNFRSF1A, TNFSF11, TNNC2, TPD52, TPM1, TPM4, TRAFD1, TSHZ2, TTC39B, TUFT1, TYW5, UBL3, UBR3,
UEVLD, UGT1A8, ULK3, UNG, USH1G, USP13, UVRAG, VCAM1, VPS26A, VPS35L, VPS53, VWA2, WDR36, WDR44, WDR81, WDR89, WIPF2, WNT5A, XIRP1, XIRP2, XKRX, YTHDF3, YWHAZ, ZBTB40, ZBTB49,
ZFP90, ZNF185, ZNF197, ZNF211, ZNF233, ZNF256, ZNF280C, ZNF335, ZNF440, ZNF480, ZNF484, ZNF543, ZNF551, ZNF569, ZNF572, ZNF624, ZNF704, ZNF780A, ZNF827, ZNF852, ZRANB3
